# TBX18 (T-box transcription factor 18)

Organism: Homo sapiens
Source: ChEA3 tissue library, osteoblast
Content: genes co-expressed with the factor in samples of this tissue

Co-expressed genes (300):
DOP1A, KMT2C, HECTD1, RBMS3, ASH1L, PHC3, VWA8, DMXL1, USP34, UBXN2B, VPS13D, ZYG11B, ATG2B, PCNX1, NOTCH2, VPS13B, SETX, BRD10, ZNF148, ZC3H11A, UBE4A, UBR2, UBR5, BLTP1, INVS,
MBD5, RIMKLBP2, WDFY3, LNPEP, SHPRH, SNX13, FRS2, TDRD3, LONP2, RC3H1, BRAF, DENND4C, UBN2, FBXL4, ZFYVE9, HMBOX1, DDX6, DENND1B, KIDINS220, KIF27, SPG11, CPLANE1, ACAP2, ANKIB1, MKLN1,
RP11-792A8.3, TNKS, CASK, DDHD1, USP9X, DNAJC13, RP11-274B21.1, TAOK1, JMY, BACH1, ZNF780B, ZNF808, WDR7, RANBP2, CEP85L, XRN1, TULP4, ATL3, ERCC6L2, KCTD18, INO80D, CSNK1A1, ZNF772, ZNF638, CEP350,
VCPIP1, USF3, ARHGAP12, SCYL3, FBXO3, ZNF91, EXOC6B, HCFC2, RALGAPA1, AKAP9, SLC30A7, CDK13, MON2, DENND4A, MYO9A, NCOA2, HIPK3, REST, BRWD1, MED13, KDM5A, ATM, SLC49A4, HUWE1, RALGAPA2,
PRKCI, DYRK1A, BIRC6, HERC1, ZSCAN20, ZBED6, FER, TBC1D5, OPRM1, ZNF75D, GCSAML, TTBK2, BMS1P2, TTC3, ZNF800, CHIC1, ZBTB41, ZBTB37, ZMYM4, EPS15, NF1, TTC34, SLC39A9, ZNF292, MLH3,
EXOC4, AMOTL2, TRAPPC8, THADA, LCA5, TRPM7, PTPN14, ZNF624, LMTK2, RAP2A, DST, LRRC37A16P, ARHGAP32, PIKFYVE, ZNF708, TMEM106B, TBC1D12, ARB2A, HYCC2, VPS50, RUFY3, BMPR1A, ZRANB1, PTEN, PFN1P2,
MACF1, SCAF8, GXYLT2, FNDC3B, TMX4, TRAPPC11, S100PBP, LRBA, ZBTB1, LRP2BP, DDX18P1, KCNIP4, DENND2C, NBAS, ABCA5, ADGB, DSE, FAM171B, EEA1, ATMIN, PPP3CA, SAMTOR, ZNF805, ZBTB20, WASHC4,
UBE4B, ZNF441, KRIT1, SLC4A7, CH17-64J14.4, HAPSTR1, ARHGEF12, NHLRC2, RP11-317B17.4, NEK7, MGA, ZBTB43, ZXDA, RB1CC1, ANKRD36, RP11-114M5.1, TOGARAM1, TCP11L2, PTAR1, HELZ, SAMD8, ZNF236, ZNF417, ZNF615, TRIM33,
ZMYM2, SMG1, SNX30, KANSL1, GAPVD1, KIAA0825, POLK, SKIC3, DMXL2, VGLL3, PTPN4, PDZD8, KMT2E, BPTF, MIER1, TMCC1, MIA3, RP11-188C12.2, CFAP97, ZNF264, VPS13C, MAN1A2, SLC16A7, RO60, SBF2,
CEPT1, MAP3K2, UBR3, ZNF436, ACOX1, TECRL, PHACTR2, ESR1, PAN3, FBXL20, LRCH3, ANGEL2, PLEKHM3, HNRNPA1P14, SPATA1, MAPK10, ARFGEF1, MORC3, ANKRD36B, RP11-289A15.1, ARIH1, CSNK1G3, ECPAS, SBNO1, ELK4,
BNC2, NUFIP2, UBE2Q2P1, SATB2, USP24, ACOX2, ZNF570, MAGI1, RP11-266K4.1, SPOPL, MIB1, CD160, SEL1L, ARID4B, BICC1, SOS2, MAP3K4, FBXW7, TEX35, INSR, CARF, CPD, RLIM, CACUL1, SPTBN1,
PRKAR1A, AC092881.1, OSBPL8, TENT2, ZNF652, ANKRD26, KLHL11, ZXDB, RNF180, GNRHR, TTN, MINDY4, PTPRQ, ZNF221, TUT7, ZNF81, CTBP2P8, GSK3B, ZNF623, CPNE3, TRIM13, ITSN2, AC006042.8, PSMD10P1, GOLM2
